Organism: Homo sapiens
Source: miEAA, miRTarBase mature

microRNAs (22):
hsa-miR-1-3p, hsa-miR-141-5p, hsa-miR-2355-5p, hsa-miR-3161, hsa-miR-329-3p, hsa-miR-335-5p, hsa-miR-362-3p, hsa-miR-3679-3p, hsa-miR-3941, hsa-miR-410-3p, hsa-miR-4732-5p, hsa-miR-5011-5p, hsa-miR-574-5p, hsa-miR-578, hsa-miR-599, hsa-miR-603, hsa-miR-642a-5p, hsa-miR-653-5p, hsa-miR-6793-3p, hsa-miR-6818-5p, hsa-miR-6867-5p, hsa-miR-8485

microRNA set: DOK6
